Organism: Mus musculus
Source: miEAA, miRTarBase mature

microRNAs (6):
- mmu-miR-466k
- mmu-miR-324-3p
- mmu-miR-466l-5p
- mmu-miR-181a-5p
- mmu-miR-466d-5p
- mmu-miR-466i-5p

microRNA set: Acss1
